Gene list: SORBS3
Species: Homo sapiens
Database: Harmonizome dataset Pathway Commons Protein-Protein Interactions
Description: sorbin and SH3 domain containing 3. This gene encodes an SH3 domain-containing adaptor protein. The presence of SH3 domains play a role in this protein's ability to bind other cytoplasmic molecules and contribute to cystoskeletal organization, cell adhesion and migration, signaling, and gene expression. Multiple transcript variants encoding different isoforms have been found for this gene. [provided by RefSeq, Nov 2011] (NCBI Entrez Gene Database, 10174)
Link: http://www.ncbi.nlm.nih.gov/gene/10174
Set type: interacting protein
Association: protein-protein associations from low-throughput or high-throughput protein-protein interaction data
Measurement: association by data aggregation

Genes (233):
ABL1, ADAM15, ADAMTSL4, ADRA1B, AGA, AHSG, ALB, AMPD3, AP1M1, AP4E1, APOA1, APOA2, APOA4, APOC1, APOC2, APOC3, APOE, ARNT2, ATM, ATP2B1, ATP2B2, ATP2B3, ATP2B4, ATP6V1H, BAG3,
BBC3, CABLES1, CACNA1A, CACNA1B, CACNA1C, CACNA1D, CACNA1E, CACNA1I, CACNA2D2, CACNA2D3, CACNB1, CACNB2, CACNB3, CACNB4, CACNG2, CACNG4, CAMTA1, CATSPER1, CATSPER2, CATSPER3, CATSPER4, CATSPERB, CATSPERD, CATSPERG, CBL,
CBLB, CDC45, CDCP1, CDK2, CEP44, CFB, CFD, CFH, CHKB, CLCA2, CLIC2, CNGA1, CNGB1, CNOT1, CPSF7, CRB1, CROT, CST3, DCC, DCD, DDB1, DDX17, DERL1, DGKG, DICER1,
DLG5, DMD, DMRTB1, DVL2, EFS, EXOC6, F2, F7, FASLG, FGA, FKBP1B, FLOT1, FN1, GABBR1, GARIN5B, GCN1, GFAP, GJC2, GRAP2, GSN, HBA2, HNRNPK, HP, HPX, HTR3A,
HTR3B, HTR3C, HTR3D, IGDCC4, IGHG1, IGKC, INPPL1, ITGA2, ITGB5, ITIH1, ITPR1, ITPR2, ITPR3, JARID2, KCNMA1, KIAA0232, KIAA0408, KIAA1217, KLK3, KRT1, KRT10, KRT13, KRT14, KRT16, KRT5,
KRT6A, KRT6B, KRT9, LAT, LDB3, MAPK1, MAPK3, MCOLN1, MCOLN2, MCOLN3, MIA2, MYL4, MYLK3, NCOA3, NLRC4, NPHS1, OBSL1, OR2T6, OR3A2, OR8D2, ORAI1, P2RX1, PAK2, PALB2, PCDH1,
PCED1B, PDE4B, PDZRN4, PEG3, PF4V1, PHC3, PLA2G4F, PLAG1, PPBP, PRKACA, PRSS1, PRSS3, QTRT2, RANBP2, RANBP3, RARG, RBMX, RESF1, RLF, RTKN, RYR1, RYR2, RYR3, SACS, SAFB2,
SCAF1, SCN5A, SERPING1, SETX, SGO2, SH3BP5, SLA2, SLC1A5, SLC25A13, SLC9A8, SOCS7, SPAST, SPATA31A7, SRCIN1, SRI, ST13, STIM1, SYP, THRAP3, TIAM1, TLN2, TPCN1, TPCN2, TRAPPC11, TRDN,
TRPA1, TRPC1, TRPC3, TRPC4, TRPC4AP, TRPC5, TRPC6, TRPC7, TRPM1, TRPM2, TRPM3, TRPM6, TRPM7, TRPM8, TRPV1, TRPV2, TRPV3, TRPV4, TRPV5, TRPV6, TSC22D1, TTN, TTPAL, TTR, TXNDC17,
UBE2T, WASF1, WASF2, WASL, ZBED1, ZBTB25, ZNF232, ZNF292
